HP_APPENDICULAR_HYPOTONIA
Homo sapiens, MSigDB 2026.2.Hs, Human Phenotype Ontology

Appendicular hypotonia. Muscular hypotonia of one or more limbs. [https://orcid.org/0000-0002-0736-9199]

Exact source: HP:0012389

Members (30):
ASCC3, LGI3, COG3, PRPS1, SLC30A9, GOSR2, NRROS, MPV17, TEFM, LGI1, FNIP1, POGZ, CRELD1, LRRC7, GNPTAB, FAM177A1, PUM1, EXOSC9, UNC80, SPINK5, BORCS8, DHX9, CACNA1C, SLC4A10, PEX3,
CWF19L1, FBXO28, PGBD5, NAPB, GEMIN5
